# abnormal telomere morphology

Organism: Mus musculus (genes given as human orthologs)
Source: Harmonizome dataset MPO Gene-Phenotype Associations
Set type: phenotype
Association: gene-phenotype associations from phenotyping studies of knockout mice
Measurement: association by various assays depending on phenotype

any structural anomaly of the terminal repetitive DNA section of a chromosome which is involved in chromosomal replication and senescence, and which protects the end of the chromosome from deterioration (Mammalian Phenotype Ontology, MP_0010207)

Genes (18):
- CTC1 (CST telomere replication complex component 1)
- DKC1 (dyskerin pseudouridine synthase 1)
- DNA2 (DNA replication helicase/nuclease 2)
- DOT1L (DOT1 like histone lysine methyltransferase)
- FANCC (FA complementation group C)
- PIF1 (PIF1 5'-to-3' DNA helicase)
- PINX1 (PIN2 (TERF1) interacting telomerase inhibitor 1)
- POT1 (protection of telomeres 1)
- RAD21L1 (RAD21 cohesin complex component like 1)
- RTEL1 (regulator of telomere elongation helicase 1)
- SLX4 (SLX4 structure-specific endonuclease subunit)
- STAG1 (STAG1 cohesin complex component)
- TERC (telomerase RNA component)
- TERF1 (telomeric repeat binding factor 1)
- TERF2IP (TERF2 interacting protein)
- TERT (telomerase reverse transcriptase)
- TINF2 (TERF1 interacting nuclear factor 2)
- TP53 (tumor protein p53)

Link: http://www.informatics.jax.org/searches/Phat.cgi?id=MP:0010207
